# pax-1 (Paired box protein 1 homolog)

Organism: Caenorhabditis elegans
Source: TFLink, small- and large-scale evidence

Targets (82):
alh-9 atad-3 btbd-10 cct-1 cct-6 cdc-48.1 clsp-1 col-38 crt-1 cup-14 cyc-2.1 cyk-3 dld-1 dnsn-1 dpm-3 drr-2 dsh-2 ech-5 eef-1A.1 eef-2 efl-1 eif-3.B ekl-4 fau-1 fbxa-90
his-1 his-2 hsp-110 hsp-60 hsp-90 icd-2 ifet-1 ins-39 lhfp-4 lit-1 mig-5 mrps-7 npp-10 nrde-2 ogt-1 pas-3 pfd-1 polh-1 pri-2 rbc-2 rbg-3 rfc-4 rpl-11.2 rpl-18A rpl-3
rpl-31 rpl-35 rpl-36 rpl-37A rpl-39 rpl-5 rpl-7A rpn-3 rpn-9 rps-12 rps-14 rps-15A rps-20 rps-23 rps-24 rps-27A rps-28 rps-3A rpsa-1 sdpn-1 sec-61.G set-16 set-21 set-26 sgt-1
ska-3 spcs-3 spg-7 spin-2 tasp-1 tba-2 zfp-1
